Organism: Homo sapiens
Source: miEAA, NPInter mature

microRNAs (4):
- hsa-miR-365a-3p
- hsa-miR-365b-3p
- hsa-miR-532-3p
- hsa-miR-670-5p

microRNA set: RP11-365O16.6
